MEDIATOR COMPLEX
Homo sapiens, Enrichr library COMPARTMENTS Curated 2025

Set type: proteins located in a subcellular compartment
Resource: https://compartments.jensenlab.org/Search

Genes (36):
BCLAF1, BCLAF3, CCNC, CDK8, HAVCR2, MBD4, MED10, MED11, MED12, MED12L, MED13, MED14, MED16, MED17, MED18, MED19, MED20, MED21, MED22, MED23, MED24, MED25, MED26, MED27, MED28,
MED29, MED30, MED31, MED4, MED6, MED7, MED8, MED9, NFE2L2, PPARGC1B, THRAP3
